Organism: Homo sapiens
Source: MSigDB 2026.2.Hs, GO molecular function

Members (92):
- HAAO (3-hydroxyanthranilate 3,4-dioxygenase)
- P4HTM (prolyl 4-hydroxylase, transmembrane)
- HPDL (4-hydroxyphenylpyruvate dioxygenase like)
- ASPH (aspartate beta-hydroxylase)
- KDM6A (lysine demethylase 6A)
- KDM1A (lysine demethylase 1A)
- P4HA3 (prolyl 4-hydroxylase subunit alpha 3)
- KDM5A (lysine demethylase 5A)
- IDO2 (indoleamine 2,3-dioxygenase 2)
- PHYHD1 (phytanoyl-CoA dioxygenase domain containing 1)
- KDM3A (lysine demethylase 3A)
- IDO1 (indoleamine 2,3-dioxygenase 1)
- EGLN1 (egl-9 family hypoxia inducible factor 1)
- KDM5B (lysine demethylase 5B)
- PTGS2 (prostaglandin-endoperoxide synthase 2)
- FTO (FTO alpha-ketoglutarate dependent dioxygenase)
- ALKBH1 (alkB homolog 1, histone H2A dioxygenase)
- BBOX1 (gamma-butyrobetaine hydroxylase 1)
- PTGS1 (prostaglandin-endoperoxide synthase 1)
- ALOX12 (arachidonate 12-lipoxygenase, 12S type)
- EGLN2 (egl-9 family hypoxia inducible factor 2)
- KDM5D (lysine demethylase 5D)
- P4HB (prolyl 4-hydroxylase subunit beta)
- TDO2 (tryptophan 2,3-dioxygenase)
- KDM4C (lysine demethylase 4C)
- KDM4D (lysine demethylase 4D)
- ALKBH3 (alkB homolog 3, alpha-ketoglutarate dependent dioxygenase)
- PHF8 (PHD finger protein 8)
- METTL3 (methyltransferase 3, N6-adenosine-methyltransferase complex catalytic subunit)
- JMJD4 (jumonji domain containing 4)
- RSBN1 (round spermatid basic protein 1)
- HGD (homogentisate 1,2-dioxygenase)
- RIOX1 (ribosomal oxygenase 1)
- RAD23A (RAD23 nucleotide excision repair protein A)
- PLOD1 (procollagen-lysine,2-oxoglutarate 5-dioxygenase 1)
- ALKBH5 (alkB homolog 5, RNA demethylase)
- ALKBH6 (alkB homolog 6, nucleotide demethylase)
- HPD (4-hydroxyphenylpyruvate dioxygenase)
- KDM8 (lysine demethylase 8 (putative))
- PIR (pirin)
- UTY (ubiquitously transcribed tetratricopeptide repeat containing, Y-linked)
- METTL4 (methyltransferase 4, N6-adenosine)
- TET1 (tet methylcytosine dioxygenase 1)
- HSPBAP1 (HSPB1 associated protein 1)
- KDM4B (lysine demethylase 4B)
- ALOX15 (arachidonate 15-lipoxygenase)
- KDM4E (lysine demethylase 4E)
- BCO1 (beta-carotene oxygenase 1)
- HIF1AN (hypoxia inducible factor 1 subunit alpha inhibitor)
- RPE65 (retinoid isomerohydrolase RPE65)
- TYW5 (tRNA-yW synthesizing protein 5)
- EGLN3 (egl-9 family hypoxia inducible factor 3)
- JMJD6 (jumonji domain containing 6, arginine demethylase and lysine hydroxylase)
- P4HA1 (prolyl 4-hydroxylase subunit alpha 1)
- ALOX5 (arachidonate 5-lipoxygenase)
- PLOD3 (procollagen-lysine,2-oxoglutarate 5-dioxygenase 3)
- KDM4F (lysine demethylase 4F (putative))
- P3H2 (prolyl 3-hydroxylase 2)
- ALKBH4 (alkB homolog 4, lysine demethylase)
- ALKBH7 (alkB homolog 7, RNA demethylase)
- ALOXE3 (arachidonate epidermal lipoxygenase 3)
- KDM3B (lysine demethylase 3B)
- ALOX12B (arachidonate 12-lipoxygenase, 12R type)
- KDM2B (lysine demethylase 2B)
- ETHE1 (ETHE1 persulfide dioxygenase)
- BCO2 (beta-carotene oxygenase 2)
- OGFOD1 (2-oxoglutarate and iron dependent oxygenase domain containing 1)
- KDM5C (lysine demethylase 5C)
- ALKBH2 (alkB homolog 2, alpha-ketoglutarate dependent dioxygenase)
- RAD23B (RAD23 nucleotide excision repair protein B)
- P3H1 (prolyl 3-hydroxylase 1)
- KDM4A (lysine demethylase 4A)
- PLOD2 (procollagen-lysine,2-oxoglutarate 5-dioxygenase 2)
- JMJD7 (jumonji domain containing 7)
- KDM6B (lysine demethylase 6B)
- POR (cytochrome p450 oxidoreductase)
- TET3 (tet methylcytosine dioxygenase 3)
- TMLHE (trimethyllysine hydroxylase, epsilon)
- HR (HR lysine demethylase and nuclear receptor corepressor)
- PHYH (phytanoyl-CoA 2-hydroxylase)
- CDO1 (cysteine dioxygenase type 1)
- PHF2 (PHD finger protein 2)
- P4HA2 (prolyl 4-hydroxylase subunit alpha 2)
- P3H3 (prolyl 3-hydroxylase 3)
- KDM7A (lysine demethylase 7A)
- ALOX15B (arachidonate 15-lipoxygenase type B)
- ADI1 (acireductone dioxygenase 1)
- ALKBH8 (alkB homolog 8, tRNA methyltransferase)
- ADO (2-aminoethanethiol dioxygenase)
- TET2 (tet methylcytosine dioxygenase 2)
- KDM2A (lysine demethylase 2A)
- RIOX2 (ribosomal oxygenase 2)

Set: GOMF_DIOXYGENASE_ACTIVITY
dioxygenase activity
Exact source: GO:0051213
